transcription-coupled nucleotide-excision repair
Mus musculus, Gene Ontology annotations

The nucleotide-excision repair process that carries out preferential repair of DNA lesions on the actively transcribed strand of the DNA duplex. In addition, the transcription-coupled nucleotide-excision repair pathway is required for the recognition and repair of a small subset of lesions that are not recognized by the global genome nucleotide excision repair pathway.

Identifier: GO:0006283
Synonyms: TC-NER; transcription-coupled NER; transcription-coupled repair
Parent terms: is a nucleotide-excision repair
Aspect: biological process
Evidence codes: IBA biological aspect of ancestor; IEA electronic annotation; IMP mutant phenotype; ISO sequence orthology; ISS sequence or structural similarity

Genes annotated directly (9):
- Ercc6 (excision repair cross-complementing rodent repair deficiency, complementation group 6): acts upstream of or within, IMP PMID:12509265; IMP PMID:9150142 | involved in, ISS; IBA; ISO; IEA
- Uvssa (UV stimulated scaffold protein A): involved in, ISS; IBA; IEA; ISO
- Polr2i (polymerase (RNA) II (DNA directed) polypeptide I): involved in, IBA
- Ercc8 (excision repaiross-complementing rodent repair deficiency, complementation group 8): acts upstream of or within, ISO | involved in, IEA; ISS; IBA; ISO
- Rbx1 (ring-box 1): acts upstream of or within, ISO | involved in, IEA; ISO
- Hmgn1 (high mobility group nucleosomal binding domain 1): acts upstream of or within, IMP PMID:12660172
- Ercc5 (excision repair cross-complementing rodent repair deficiency, complementation group 5): involved in, ISO
- Usp7 (ubiquitin specific peptidase 7): involved in, ISS; ISO
- Elof1 (ELF1 homolog, elongation factor 1): involved in, ISS; ISO

Genes annotated directly: involved in, ISS; IEA; ISO (4):
Ercc2, Ercc3, Whr1, Xab2
